# segmentation clock

Organism: Homo sapiens
Source: Harmonizome dataset Biocarta Pathways
Set type: pathway
Association: protein-pathway associations from curated pathways
Measurement: association by literature curation

Genes (24):
- AXIN1 (axin 1)
- DKK2 (dickkopf Wnt signaling pathway inhibitor 2)
- PSEN1 (presenilin 1)
- ADAM17 (ADAM metallopeptidase domain 17)
- NKD1 (NKD inhibitor of Wnt signaling pathway 1)
- KREMEN2 (kringle containing transmembrane protein 2)
- HES7 (hes family bHLH transcription factor 7)
- CTNNB1 (catenin beta 1)
- DLL1 (delta like canonical Notch ligand 1)
- WIF1 (Wnt inhibitory factor 1)
- WNT1 (Wnt family member 1)
- DKK1 (dickkopf Wnt signaling pathway inhibitor 1)
- NOTCH1 (notch receptor 1)
- RBPJ (recombination signal binding protein for immunoglobulin kappa J region)
- LRP6 (LDL receptor related protein 6)
- LFNG (LFNG O-fucosylpeptide 3-beta-N-acetylglucosaminyltransferase)
- NKD2 (NKD inhibitor of Wnt signaling pathway 2)
- HEY2 (hes related family bHLH transcription factor with YRPW motif 2)
- HES1 (hes family bHLH transcription factor 1)
- DVL1 (dishevelled segment polarity protein 1)
- PROC (protein C, inactivator of coagulation factors Va and VIIIa)
- GSK3B (glycogen synthase kinase 3 beta)
- FZD1 (frizzled class receptor 1)
- CSNK2A1 (casein kinase 2 alpha 1)

Link: http://cgap.nci.nih.gov/Pathways/BioCarta/h_hesPathway
